chemical colitis
Caenorhabditis elegans, Alliance of Genome Resources disease annotations

A colitis caused_by introduction of various chemicals.

Identifier: DOID:0060186
Parent terms: is a colitis
Evidence codes: IEA electronic annotation

Associated genes (1):
- srp-8 (Serpin domain-containing protein): implicated via orthology, IEA based on SERPINA1 (Hsa)
